immunoglobulin V(D)J recombination
Rattus norvegicus, Gene Ontology annotations

The process in which immunoglobulin gene segments are recombined within a single locus utilizing the conserved heptamer and nonomer recombination signal sequences (RSS). For immunoglobulin heavy chains V, D, and J gene segments are joined, and for immunoglobulin light chains V and J gene segments are joined.

Identifier: GO:0033152
Synonyms: immunoglobulin V(D)J joining
Parent terms: is a somatic recombination of immunoglobulin gene segments; is a V(D)J recombination
Child terms with annotated genes: immunoglobulin heavy chain V-D-J recombination (5)
Aspect: biological process
Evidence codes: IBA biological aspect of ancestor; ISO sequence orthology; ISS sequence or structural similarity

Genes annotated directly (3):
- Cyren (cell cycle regulator of NHEJ): involved in, ISS; ISO
- Foxp1 (forkhead box P1): acts upstream of or within, ISO
- Nhej1 (nonhomologous end-joining factor 1): involved in, ISS; ISO

Genes annotated directly: acts upstream of or within, ISO | involved in, IBA (4):
- Lig4 (DNA ligase 4)
- Prkdc (protein kinase, DNA-activated, catalytic subunit)
- Tcf3 (transcription factor 3)
- Xrcc4 (X-ray repair cross complementing 4)

Further genes annotated to more specific terms (5):
- Ncaph (non-SMC condensin I complex, subunit H)
- Polb (DNA polymerase beta)
- Smc2 (structural maintenance of chromosomes 2)
- Smc4 (structural maintenance of chromosomes 4)
- Yy1 (YY1 transcription factor)
